single base insertion or deletion binding
Schizosaccharomyces pombe, Gene Ontology annotations

Binding to a double-stranded DNA region containing a single base insertion or deletion.

Identifier: GO:0032138
Parent terms: is a DNA insertion or deletion binding
Child terms with annotated genes: single cytosine insertion binding (1)
Aspect: molecular function
Evidence codes: ISO sequence orthology

Genes annotated directly (1):
- msh2 (DNA mismatch repair protein): contributes to, ISO

Further genes annotated to more specific terms (1):
cmb1
